human papillomavirus 13: curated Gene Ontology annotations
Source: UniProt-GOA
Evidence codes: ISS sequence or structural similarity

host cell cytoplasm (cellular component, GO:0030430)
- E4 (Protein E4): located in, ISS

host cell nucleus (cellular component, GO:0042025)
- P0DOW7 (Protein E8^E2C): located in, ISS
- E4: located in, ISS
